# glycogen storage disease IXB

Organism: Homo sapiens
Source: Rat Genome Database disease ontology annotations
Evidence codes: EXP inferred from experiment; IAGP association of genotype and phenotype; ISS sequence or structural similarity

A glycogen storage disease IX characterized by autosomal recessive inheritance of hepatomegaly, short stature, hypotonia and accumulation of glycogen in both liver and muscle, without clinical symptoms, that has material basis in compound heterozygous mutation in the PHKB gene on chromosome 16q12.

Genes annotated directly (1):
- PHKB (phosphorylase kinase regulatory subunit beta): EXP from CTD; IAGP from ClinVar; IAGP from OMIM; 10 more

Identifier: DOID:0111041
Synonyms: glycogenosis due to liver and muscle phosphorylase kinase deficiency; glycogenosis of liver and muscle, autosomal recessive; glycogenosis type 9B; glycogenosis type IXb; glycogen storage disease type 9B; glycogen storage disease type IXb
Parent terms: is a glycogen storage disease IX
